# GMEB1 (glucocorticoid modulatory element binding protein 1)

Organism: Homo sapiens
Source: ChEA3 tissue library, heart
Content: genes co-expressed with the factor in samples of this tissue

Co-expressed genes (300):
FBXO6, SYT17, ZNF70, STAG3L3, H3P36, RP11-613F7.1, AC025750.5, H2BP6, AC007969.5, PRR22, BEND5, TEX15, GSR, PSMG1, FAM133B, TSEN2, OSBPL11, CCP110, LAYN, THAP6, RNF215, GGH, APOL6, SPTLC3, NSMCE4A,
EARS2, MRPL19, KLHL12, PHF14, CYBC1, NAA25, ZNF711, GTF3C4, ZNF839, DENND4A, LBR, AGO2, RBM14, PTPN4, NAIP, GPATCH1, CDK12, PRKACB, WDR33, SHANK1, DIP2C, TMED4, PDE4B, PARD3, FAR1,
MTHFD1, SF3A1, TBKBP1, SLF2, UBE2J1, DUXAP9, FNBP4, ACBD5, SRSF9, ENTPD1, RLIM, SREK1, JADE1, SSB, MYBBP1A, DGKZ, CTDSPL, RAB10, NAPA, GJC1, CSNK1E, NAA50, ZNF800, ORAI2, PSMB1,
RAPGEF1, FAM78A, HNRNPAB, STAG2, CNOT12, NPEPPS, WLS, TNRC18, CBX3, MGA, DCP2, EIF3M, SF3B3, TRIO, FERMT3, TAX1BP1, EIF4A1, DAG1, ERICH3, PDIA4, IMMT, RAC1, RPS11, UQCR11, C3orf62,
RAB27B, NPM1P17, ZNF638, HINT3, RPL17, RPL27A, PRRC2B, NPM1P14, PHB2, CPD, BLTP3A, RPSA, CCAR1, ATP5PB, RNF10, UBAP2L, SEPTIN2, RPL13A, EIF4G1, NEDD4, RPL28, SCAND3, LRTOMT, CTRL, HNRNPK,
ARHGAP8, REXO1L1P, SERF2, TNFRSF9, ACBD7, NEK2, INPP5F, ZNF556, ELAPOR1, KB-1980E6.2, KLK10, GCNT3, AK7, SGO2, NIBAN3, RP3-499B10.3, RP11-820K3.3, B3GALT1, ZNF724, FAM161A, CFAP74, RP11-402K9.1, SEC14L6, RIMKLBP2, KRT18P59,
PCDHA9, SPATA21, KCNAB3, SLC27A5, RP11-386I23.1, HSP90AA2P, SCML4, HMGB1P8, GALR1, RP11-270M14.1, AC008686.1, CHIAP2, SLC9A4, ETF1P2, RP11-52B19.10, TTPA, CLLU1, FAM9B, AC083899.1, PDILT, GFRAL, RP13-130D24.1, USP9YP3, STAR, C12orf76,
ANKRD36BP2, RPL21P135, MTBP, RPS6KA5, CCL28, GNG3, RP11-1016B18.1, AGGF1P3, SHC1P2, RPSAP69, RP11-160H12.3, RP11-294C11.8, SIGLEC21P, OR7D1P, RP11-72M10.8, RP11-15H7.2, RP11-28O3.1, OR14C36, OR11H6, KCNV2, AC009518.2, KRTAP5-5, PNPLA1, OPN1MW, DDX6P2,
DUX4L19, KRT76, RPSAP5, AC007551.2, ZNF33CP, PATE1, CKAP2P1, SLC26A8, PPP1R26P2, RP11-98P2.1, SLC25A38P1, GAPDHP20, PSG6, GSDMA, PKMP5, TNRC18P3, AP1S3, SLC6A11, RGS8, ARHGAP42P4, TP53AIP1, RP11-331G2.6, ATP10B, CD70, RAET1K,
KRT8P11, SPATA31C1, OTOG, SLC35E3, LAX1, ACTG1P9, TDRD12, UBASH3A, DISP1, FRMPD2B, TEX101, UGT1A10, CPB2, C4orf36, UPP2, RP11-334E6.2, CCDC125, SULT1C4, TYW5, PRDM7, CACNA1B, ZNF114, GCM1, MAP3K15, RAET1E,
SLC7A14, ACER3, PLEKHD1, SWSAP1, RPS11P6, GSG1, ARSK, CLCN2, POLN, TSSK1A, SPC25, CIROZ, TENM1, CATSPERG, FAM90A24, EVPL, RP11-345J4.3, SDR42E1, FUT3, ZNF419, ZFR2, ZCWPW2, MDS2, KLF2P4, ARHGEF39,
CNBD2, ADH4, FCGR3B, TULP2, IL1R2, CFAP46, OTOA, CEP76, ABCC2, AP003068.18, CASP8, MUC20P1, IKBKE, FRMPD1, CDH15, IFT20, KCNC2, MZB1, MPZL3, TRPV4, RNF212, DEF6, DYNC2LI1, RNASE10, MS4A4E
